# nurd

Organism: Homo sapiens
Source: Harmonizome dataset GeneRIF Biological Term Annotations
Set type: biological term
Association: gene-biological term associations from literature-supported statements describing functions of genes
Measurement: association by literature curation

Genes (25):
ALOX15, APPL1, BCL11B, CDKN1A, CDKN1C, CHD4, H3-3A, HBG1, HBG2, HDAC1, HIC1, IKZF1, IKZF2, KDM1A, KDM5A, MBD2, MBD3, MBD3L1, MBD3L2, MTA1, MTA2, RBBP4, ZEB2, ZMYND8, ZNF521
